ribitol beta-1,4-xylosyltransferase activity
Mus musculus, Gene Ontology annotations

Catalysis of the reaction: UDP-D-xylose + D-ribitol 5-phosphate-R = UDP + beta1,4-xylosyl-D-ribitol 5-phosphate-R.

Identifier: GO:0120053
Parent terms: is a UDP-xylosyltransferase activity
Aspect: molecular function
Evidence codes: IBA biological aspect of ancestor; IEA electronic annotation; ISO sequence orthology; ISS sequence or structural similarity

Genes annotated directly (1):
- Rxylt1 (ribitol xylosyltransferase 1): enables, IEA; ISS; IBA; ISO
